Organism: Homo sapiens
Source: MSigDB 2026.2.Hs, GO biological process

Members (17):
ABCA4 AKR1C1 AKR1C3 ALDH1A3 ALDH8A1 BCO1 BCO2 CYP1B1 CYP27C1 DHRS4 DHRS4L1 DHRS4L2 RDH10 RDH11 RDH13 RPE65 SDR16C5

Set: GOBP_RETINAL_METABOLIC_PROCESS
retinal metabolic process
Exact source: GO:0042574
